Organism: Drosophila melanogaster
Source: Gene Ontology annotations
Aspect: biological process
Evidence codes: ISS sequence or structural similarity

Genes annotated directly (1):
- Rbp6 (RNA-binding protein 6): involved in, ISS

GO term: stem cell development
The process whose specific outcome is the progression of the stem cell over time, from its formation to the mature structure. Cell development does not include the steps involved in committing a cell to its specific fate.
Identifier: GO:0048864
Parent terms: is a cell development; part of stem cell differentiation
